# monocarboxylic acid metabolic process

Organism: Homo sapiens
Source: Gene Ontology annotations
Aspect: biological process
Further genes annotated only to more specific terms: 418
Evidence codes: IDA direct assay; IEA electronic annotation; ISS sequence or structural similarity

The chemical reactions and pathways involving monocarboxylic acids, any organic acid containing one carboxyl (COOH) group or anion (COO-).

Genes annotated directly (3):
- GLYAT (glycine-N-acyltransferase): involved in, ISS
- CYP1A2 (cytochrome P450 family 1 subfamily A member 2): involved in, IDA PMID:19651758
- CYP2C9 (cytochrome P450 family 2 subfamily C member 9): involved in, IDA PMID:19651758; IEA

Genes annotated directly: involved in, IEA (20):
AKR1C3 CYP2C8 OXSM ACOT4 UGT1A10 ACOT2 UGT1A8 BAAT UGT1A7 AKR1C2 MCAT UGT1A9 AKR1C8 CYP2C18 UGT1A6 ACOT1 AKR1C4 AKR1C1 CYP2C19 AKR1D1

Identifier: GO:0032787
Synonyms: monocarboxylate metabolic process; monocarboxylic acid metabolism
Parent terms: is a carboxylic acid metabolic process
Child terms with annotated genes: acetate metabolic process (3); lactate metabolic process (10); pyruvate metabolic process (55); creatine metabolic process (3); fatty acid metabolic process (285); biotin metabolic process (4); bile acid metabolic process (35); glycolate metabolic process (3); pantothenate metabolic process (7); formate metabolic process (4); benzoate metabolic process (1); D-gluconate metabolic process (1); glucuronate metabolic process (10); unsaturated monocarboxylic acid metabolic process (1); kynurenic acid metabolic process (1); retinoic acid metabolic process (32); glyoxylate metabolic process (6); monocarboxylic acid catabolic process (104); monocarboxylic acid biosynthetic process (159); nicotinate metabolic process (12)
